# DNA repair (GO:0006281)

Organism: Caenorhabditis elegans
Source: WormEnrichr library GO Biological Process GeneRIF
Set type: genes linked to the term through PubMed papers that mention both

Genes (18):
helq-1, rad-51, fcd-2, spr-5, set-2, dpy-28, rfs-1, fzy-1, lem-3, san-1, dpy-26, rtel-1, fncm-1, jmjd-5, bub-3, wrn-1, smcl-1, dpy-27
